GO term: cardiac left ventricle formation
Species: Gallus gallus
Database: Gene Ontology annotations
Description: The developmental process pertaining to the initial formation of a left cardiac ventricle from unspecified parts.
Identifier: GO:0003218
Parent terms: is a cardiac ventricle formation; part of cardiac left ventricle morphogenesis
Aspect: biological process
Evidence codes: IBA biological aspect of ancestor; IEA electronic annotation; IEP expression pattern

Genes annotated directly (2):
- HAND1 (heart and neural crest derivatives expressed 1): involved in, IEA
- TBX5 (T-box 5): involved in, IEP PMID:19727199; IBA; IEA
